Organism: Xenopus laevis
Source: Gene Ontology annotations
Aspect: biological process
Evidence codes: IEA electronic annotation; ISS sequence or structural similarity; NAS non-traceable author statement

Genes annotated directly (5):
- polg.L (polymerase (DNA) gamma, catalytic subunit L homeolog): acts upstream of or within, NAS PMID:2600078; IEA
- rrm1.L (ribonucleotide reductase M1 L homeolog): acts upstream of or within, IEA
- twnk.L (twinkle mtDNA helicase L homeolog): acts upstream of or within, ISS; IEA
- dna2.S: acts upstream of or within, ISS
- polg2.L (polymerase (DNA directed), gamma 2, accessory subunit L homeolog): acts upstream of or within, NAS PMID:2600078

GO term: mitochondrial DNA replication
The process in which new strands of DNA are synthesized in the mitochondrion.
Identifier: GO:0006264
Synonyms: mtDNA replication; replication of mitochondrial DNA
Parent terms: is a DNA-templated DNA replication; is a mitochondrial DNA metabolic process
